Organism: Homo sapiens
Source: ChEA3 tissue library, lung
Content: genes co-expressed with the factor in samples of this tissue

Co-expressed genes (300):
SLC22A20P, SFXN2, MCF2L2, INTU, MYLK3, CLN5, ODF2L, INO80C, CFAP69, RBM28, NOPCHAP1, OPHN1, DLEU1, CYP46A1, POLN, ZNF471, ZNF445, ZNF37BP, ERVW-1, PUS7L, FRK, ZNF780A, UNC80, FAM241A, FAM228B,
ZSCAN30, ZNF562, MIPOL1, ADAM32, RPAP2, ZNF233, FBXO15, CCDC125, KIAA1328, HERC2P5, FSIP2, CCDC122, HERC2P8, KPNA5, STK33, SLC35D4, ATP9B, NEDD4, TMEM212, SPTLC3, MTRFR, CCDC169, ABCC9, B4GALNT2, LCLAT1,
CCDC144A, ZC3H11D, SULT1B1, PCDHA4, ACOT11, ORC4, WDPCP, ADAMTSL3, POTEC, ZNF519, ALG11, TAF1L, HTN1, ASB3, RPS6KA5, SCD5, KCNB1, CYSLTR1, AL023806.1, NXNL2, SHPRH, TMEM45A, BLOC1S6, C4BPB, DDHD1,
ZNF670-ZNF695, GADL1, FTO, METTL8, NIBAN3, AP002962.1, TMEM182, ZNF788P, APOL4, ACSM2A, TBC1D32, RP11-749H20.3, WTIP, ZNF493, TBC1D8B, SRD5A1, CYB5R4, MAB21L3, PGM5P2, MYORG, CAPS2, SPATA6L, CECR7, CA5B, PPIP5K2,
PARP15, IGFL4, FAM221A, RP11-536C10.3, CYB5R5, EYS, RDH16, L2HGDH, CFAP54, ZNF829, CCDC30, RASEF, FGF13, SLC35E3, STK3, GNRHR2, CYP27C1, KIAA2012, REV3L, EPPIN, EFCAB3, EFCAB6, LDHAL6CP, ZNF280D, C4orf36,
CYP3A5, ANKRD20A3P, TRIM73, RP11-9J18.1, PGBD2, HTRA4, ATP10B, DPY19L2P2, FAM47E, DYNAP, ZNF224, HELB, REXO1L1P, NFX1, MORC4, AC008072.1, ATXN3, RP11-153M7.3, LINC02898, ASTN2, CCDC144BP, SLC22A25, NEGR1, GLIPR1L2, RP11-47I22.4,
C15orf40, PEAK1, GSG1, RP11-10O17.1, SCART1, CCDC90B, C12orf60, C2CD3, TCTN1, RP11-308D16.2, TTC34, SHC4, AGO3, ASPA, TECRL, RP1-76C18.1, ZNF480, ABCA9, SFT2D2, SZT2, TEX9, MGAT4C, ANKRD20A8P, USP33, TIGD1,
SHISA9, RGMA, UTS2B, LRRTM4, HTN3, PPP5D1P, CRYBB2P1, MTO1, EPB41L4A, TOGARAM2, RP11-307A17.2, PACRGL, FER, LRRC74B, CHP2, SPP2, SPINK9, CTD-2554C21.2, METTL21A, XKR9, TEX35, TTC7B, BBS5, CACNB4, MED9,
AKR1B15, RAD51D, SLC2A5, SERPINA10, OR4A14P, RP11-526A4.1, FBXL20, DELEC1, CES3, DNM1P51, GALR1, RP11-402K9.1, CT476828.20, SLCO1A2, RP11-484L7.2, SKINT1L, TCAF2, UGT8, ZNF506, ALPK1, POTEI, PATE4, RP11-74M13.4, KLHL33, REDIC1,
GYG2P1, CT476828.21, CT476828.5, MROH7, TPH2, SLC38A9, RILPL1, ZNF773, COL28A1, FOXD4L5, RP5-1000K24.2, HLA-L, ADH4, HHLA1, ROCK1P1, RP11-192H23.4, SMG1P7, TBCK, UGGT2, DUX4L19, KLF8, LPIN1, SGSM1, KATNAL2, ZNF621,
ZKSCAN3, RP5-1063M23.3, STARD8, AC009299.4, DNTTIP2, PCSK5, ZNF429, ZDHHC15, ZNF124, RP11-432M8.5, LRRC37A9P, TBC1D29P, GTF2IP13, HINFP, ZNF793, DNAJC10, LARGE1, GFOD2, FERRY3, RP11-646I6.3, FGGY, AC008565.1, DUX4L26, ANKRD36BP2, GOLGA8F,
GSTM2, RP1L1, DFFA, HERC2P4, SLC14A2, MPV17L, USP17L11, AC073333.1, SOD2, KCNV1, ETFBKMT, HLA-DQA1, FAM120C, THUMPD1, PDE12, PDE6A, ASB4, KIR3DX1, RGSL1, NAV3, ANKLE1, NME7, OR11A1, ZNF667, GK5

Transcription factor: ZNF37A (zinc finger protein 37A)
